Gene list: protein modification by small protein conjugation (GO:0032446)
Species: Saccharomyces cerevisiae
Database: YeastEnrichr library GO Biological Process 2018
Set type: genes annotated to a Gene Ontology biological process

Genes (66):
- UBS1 (Ubs1p)
- RPL40A (ubiquitin-60S ribosomal protein eL40 RPL40A fusion protein)
- MPE1 (cleavage polyadenylation factor subunit MPE1)
- CDC27 (anaphase promoting complex subunit CDC27)
- UFD2 (ubiquitin-ubiquitin ligase UFD2)
- RPL40B (ubiquitin-60S ribosomal protein eL40 RPL40B fusion protein)
- HRT1 (SCF ubiquitin ligase complex subunit HRT1)
- UBC9 (E2 SUMO-conjugating protein UBC9)
- GRR1 (SCF ubiquitin ligase complex subunit GRR1)
- SLX8 (SUMO-targeted ubiquitin ligase complex subunit SLX8)
- RFA2 (Rfa2p)
- APC4 (anaphase promoting complex subunit 4)
- URE2 (glutathione peroxidase)
- APJ1 (Apj1p)
- UBC12 (NEDD8-conjugating protein UBC12)
- NAM7 (ATP-dependent RNA helicase NAM7)
- APC11 (anaphase promoting complex subunit 11)
- DEF1 (DNA damage-responsive RNA polymerase-degradation factor DEF1)
- ELP6 (Elongator subunit ELP6)
- NCS6 (Ncs6p)
- RFA1 (replication factor A subunit protein RFA1)
- CDC26 (anaphase promoting complex subunit CDC26)
- CDC16 (anaphase promoting complex subunit CDC16)
- ULA1 (Ula1p)
- URM1 (ubiquitin-related modifier URM1)
- AOS1 (E1 ubiquitin-activating protein AOS1)
- UPF3 (Upf3p)
- MND2 (Mnd2p)
- NOT5 (CCR4-NOT core subunit NOT5)
- MOT2 (CCR4-NOT core ubiquitin-protein ligase subunit MOT2)
- UBA2 (E1 ubiquitin-activating protein UBA2)
- WSS1 (metalloendopeptidase WSS1)
- RSP5 (NEDD4 family E3 ubiquitin-protein ligase)
- DCN1 (NEDD8 ligase DCN1)
- GMC2 (Gmc2p)
- CDC36 (CCR4-NOT core subunit CDC36)
- CDC23 (anaphase promoting complex subunit CDC23)
- RKR1 (ubiquitin-protein ligase RKR1)
- DMA1 (ubiquitin-conjugating protein DMA1)
- UBA3 (NEDD8-activating protein UBA3)
- PIB1 (phosphatidylinositol-3-phosphate-binding ubiquitin-protein ligase)
- ELP2 (Elongator subunit ELP2)
- UBA4 (Uba4p)
- NOT3 (CCR4-NOT core subunit NOT3)
- MET30 (ubiquitin-binding SDF ubiquitin ligase complex subunit MET30)
- CDC4 (SCF ubiquitin ligase complex subunit CDC4)
- UBR2 (putative ubiquitin-protein ligase UBR2)
- APC2 (anaphase promoting complex subunit 2)
- APC1 (anaphase promoting complex subunit 1)
- UBA1 (E1 ubiquitin-activating protein UBA1)
- DIA2 (DNA-binding SCF ubiquitin ligase subunit DIA2)
- PEX10 (ubiquitin-protein ligase peroxin 10)
- UBR1 (E3 ubiquitin-protein ligase UBR1)
- NCS2 (Ncs2p)
- ASR1 (ubiquitin-protein ligase ASR1)
- SLX5 (SUMO-targeted ubiquitin ligase complex subunit SLX5)
- UBC4 (E2 ubiquitin-conjugating protein UBC4)
- UBI4 (ubiquitin)
- RFA3 (Rfa3p)
- HUL4 (putative E3 ubiquitin-protein ligase HUL4)
- SIZ1 (SUMO ligase SIZ1)
- RUB1 (NEDD8 family protein RUB1)
- CST9 (SUMO ligase CST9)
- RPS31 (ubiquitin-40S ribosomal protein eS31 RPS31 fusion protein)
- TUL1 (ubiquitin-protein ligase TUL1)
- SWM1 (Swm1p)
